Transcription factor: ATXN7L3 (ataxin 7 like 3)
Species: Homo sapiens
Database: TransmiR v3, ChIP-seq

Level 1: binding at a predicted promoter (12):
hsa-mir-6724-1, hsa-mir-6724-2, hsa-mir-10401, hsa-mir-6724-3, hsa-mir-6724-4, hsa-mir-12130, hsa-mir-11401, hsa-mir-3188, hsa-mir-10396b, hsa-mir-12136, hsa-mir-3648-1, hsa-mir-4485

Level 2: binding at a promoter supported by high-throughput data (13):
- hsa-mir-31
- hsa-mir-3193
- hsa-mir-3614
- hsa-mir-3652
- hsa-mir-378d-2
- hsa-mir-4436b-1
- hsa-mir-4470
- hsa-mir-616
- hsa-mir-636
- hsa-mir-6515
- hsa-mir-6751
- hsa-mir-6775
- hsa-mir-6819
